Organism: Homo sapiens
Source: miEAA, miRTarBase mature

microRNAs (3):
- hsa-miR-412-3p
- hsa-miR-432-5p
- hsa-miR-544a

microRNA set: INS
